Abnormal Spinal Nerve Morphology MP:0001077
Mus musculus, Enrichr library MGI Mammalian Phenotype Level 4 2024

Set type: genes associated with a phenotype
Resource: http://www.informatics.jax.org/

Genes (30):
Hoxb8, Dst, Usp14, Smad1, Tbx18, Hgs, Uncx, Nrarp, Dll3, Alpl, Glrb, Rnd3, Chn1, Sox10, Plxna4, Hoxa10, Erbb3, Mecom, Nrg1, Gdnf, Vcl, Hoxd3, Large1, Nrp1, Hoxd10,
Gfra1, Dll1, Sema3a, Cacna2d2, Megf8
